# ZBTB9 (zinc finger and BTB domain containing 9)

Organism: Homo sapiens
Source: ChEA3 tissue library, breast
Content: genes co-expressed with the factor in samples of this tissue

Co-expressed genes (300):
NHLRC1 BAK1 FTSJ3 FKBPL KRT18 SMG8 AHSA1 PSMD12 UNG CSTF2 RP11-73M18.2 ATIC KRT8 PARS2 ZNF287 STIP1 DPP3 AIFM1 TAF7 CCDC47 PRMT5 DOLPP1 TWNK DPM1 YWHAZ
ENOPH1 AP1S1 UTP14A CNOT11 ZBTB12 MAIP1 LMNB1 ALKBH1 SPR CDC23 NELFCD ATP5MF-PTCD1 TACO1 TMEM185B YTHDF1 GEMIN5 XPO5 LSM14B PPM1G TPD52L2 SEC23B EIF2S1 CHTF8 CCT7 SRSF9
LYSET GPRIN1 FAF2 ERCC3 WDR5 EDC3 BTF3L4P2 FMC1-LUC7L2 NIF3L1 JADE3 DNAAF2 SF3B4 CSE1L DCAF7 DOLK TRIM25 TDRKH HNRNPAB ZNF174 THAP10 ORC5 NOL11 PDCL3 AREL1 DARS2
NRBP1 HNRNPA1P16 DHX9 EIF4A1 RACGAP1 GLE1 BZW2 PSMB5 GCSHP5 MRM2 ERH IPO4 KPNA2 RINT1 RRS1 MSL3B NANP ASF1B SLC25A13 NKRF TIGD3 HSPA9 ARCN1 CDCA5 PSMC5
KTI12 TCFL5 NUDCD1 RCC2 PRMT6 SNRPA1 UQCC4 INTS14 PSMC3 FEN1 CENPO RRN3 ATP5F1B GNL3LP1 CCT3 EEIG2 PRELID3B PPIL1 APH1A UFSP1 IL17D NOMO3 MRPL9 FUBP3 GSKIP
VAPB HSPD1 PTGES3 COIL PSMD10 PRPF4 NOMO1 RAE1 PPP1CA SCD PCNPP1 SAE1 KIF22 AP4E1 SUPT16H CLTC CDK2 IMMT HARS2 SLC61A1 ZSWIM3 ZFP1 CBX1 ZBTB6 PRC1
MB21D2 SLC25A5 E2F8 CCT5 HSD17B10 CPLANE2 GNPNAT1 MTA2 RRP36 TTI1 GNAS WDR46 USP32 DDX28 MBLAC2 DCTPP1 EIF3B RPS10 TOP1 PRPF19 DLST OXSM HDAC1 TSSK5P POP7
NHP2 MANEAL AAMP SNRPC RIOX1 BYSL LOC401913 SMARCD2 TIMM23 HASPIN DNAAF5 ZNF625-ZNF20 ATPSCKMT HSP90AB1 HMGN1 OCRL MRPS2 POLR3F AIMP2 KAT14 SEPHS2 GTF3C4 DCAF13 KIFC1 POLE3
CCDC87 RBM12 COA4 PSMC2 HEATR6 AURKA OTUD6B COPG2 FARSA BCAP31 CERS2 MCM7 MSH2 TMED10 RAD23B JPT2 UBFD1 BNIP1 ATXN7L3B MTMR1 MAP10 ZNF410 MMADHC NCBP1 HMBS
RPE TAF11 UTP18 PSMC4 ZBED8 AHCY RAN TMEM177 ANKRD18EP METTL13 DCLRE1B DYNLL2 NUP153 MTFR1 SULT2B1 HTATSF1 TOR1B BOD1 SFXN1 LARP4 SLC27A4 PRPF6 MARS2 CCT4 AAR2
ECHS1 POLR3C HMGN2 FASTKD3 RP11-423H2.1 GYG1 PFDN6 NCOA5 LPCAT1 ZBTB33 SNX25P1 PEX7 ADRM1 UBR7 TMEM205 MCM2 TMEM52 SUMO3 SKIC8 SUV39H1 CENPN CSTF1 CHCHD4 SGCG VBP1
DDOST GZF1 RAP2C BEND3P1 RP11-27I1.4 FANCI NACC1 PSMB4 VN1R42P RAD54B BRMS1L GFM2 SETD3 PNMA1 TLE1P1 TSLIG3A SLC25A15 PSMD6 KANSL2 EXD2 RFWD3 BANF1 CDK5 SRP54 PSMD4
